# hydroxyacylglutathione hydrolase activity

Organism: Saccharomyces cerevisiae S288C
Source: Gene Ontology annotations
Aspect: molecular function
Evidence codes: EXP inferred from experiment; IBA biological aspect of ancestor; IDA direct assay; IEA electronic annotation; IGI genetic interaction; IMP mutant phenotype; RCA reviewed computational analysis

Catalysis of the reaction: an S-(2-hydroxyacyl)glutathione + H2O = a 2-hydroxy carboxylate + glutathione + H+.

Genes annotated directly (2):
- GLO2 (hydroxyacylglutathione hydrolase GLO2): enables, EXP PMID:10600466; IDA (has input (R)-S-lactoylglutathione) PMID:9261170; IGI with GLO4 (has input (R)-S-lactoylglutathione) PMID:9261170; IMP PMID:9261170; 3 more
- GLO4 (hydroxyacylglutathione hydrolase GLO4): enables, EXP PMID:10600466; IDA (has input (R)-S-lactoylglutathione) PMID:9261170; IGI with GLO2 (has input (R)-S-lactoylglutathione) PMID:9261170; IMP (has input (R)-S-lactoylglutathione) PMID:9261170; 3 more

Identifier: GO:0004416
Parent terms: is a thiolester hydrolase activity
